# heart valve morphogenesis

Organism: Homo sapiens
Source: Gene Ontology annotations
Aspect: biological process
Evidence codes: IEA electronic annotation; ISS sequence or structural similarity

The process in which the structure of a heart valve is generated and organized.

Genes annotated directly (2):
- TBX20 (T-box transcription factor 20): involved in, IEA
- TGFB1 (transforming growth factor beta 1): involved in, ISS; IEA

Genes annotated directly: involved in, ISS (4):
- SOX9 (SRY-box transcription factor 9)
- SCX (scleraxis bHLH transcription factor)
- ADAMTS9 (ADAM metallopeptidase with thrombospondin type 1 motif 9)
- TGFB2 (transforming growth factor beta 2)

Further genes annotated to more specific terms (50):
GATA4, JAG1, GATA3, RHOA, HEY2, SNAI1, CDH11, SMAD2, SLIT2, ROBO1, TIE1, STRA6, GJA5, BMPR1A, AXIN2, ACVR1, ROCK2, SMAD4, NOTCH1, NKX2-5, HEY1, OLFM1, NOS3, ADAMTS5, EFNA1,
BMP2, MEF2C, TWIST1, RB1, GATA5, TGFBR2, DCHS1, BMPR2, ROBO2, SNAI2, MDM4, EMILIN1, ADAMTS19, NFATC1, HEYL, ROCK1, NOTCH2, SOX4, NPPA, ZFPM1, DLL4, SLIT3, ELN, BMP4, SMAD6

Identifier: GO:0003179
Parent terms: is a anatomical structure morphogenesis; part of heart valve development
Child terms with annotated genes: aortic valve morphogenesis (39); atrioventricular valve morphogenesis (23); coronary sinus valve morphogenesis (1); pulmonary valve morphogenesis (20); sinoatrial valve morphogenesis (1); heart valve formation (13)
